Organism: Homo sapiens
Source: Harmonizome dataset Tabula Sapiens Gene-Cell Associations
Set type: cell type
Association: gene-cell type associations by differential expression of gene across cell types
Measurement: gene expression by RNA-seq

Genes (100):
RBFOX3, SMTN, SYNM, DES, MYH11, CLEC3A, TACR2, PTGS1, ACTG2, MYLK, CSRP1, KLF17, SYNPO2, PGM5, SLMAP, STXBP5L, CNTN1, SORBS1, FLNA, PRUNE2, RAB9B, PLCD4, PALLD, TPM2, RAB23,
CNN1, STON1, KCNMB1, NT5DC3, FBXL22, FAXC, GNAL, SVIL, LSM11, NNAT, PCP4, RANBP3L, ACTA2, KCNE4, TNS1, BAG2, AARD, SLC2A8, CAMK2G, PTCHD1, LPP, TCEAL1, PPP1R12A, TMEM108, ADARB1,
CALD1, P2RX1, FIBCD1, MYL9, PDLIM3, CCDC136, TGFB1I1, LMOD1, PDE1C, HPSE2, FAT3, DMD, TAGLN, DTNA, REEP1, SLC2A4, ITGA5, PRRT2, ARHGEF25, FBXO32, PRDM6, PPP1R14A, CACNB4, LIMS2, TEX15,
ACTN1, KANK2, SBSPON, DYNC1I1, PLEKHO1, PYGB, ILK, DSTN, ATP1A2, WFDC3, TCEAL3, PEX14, CACNA1H, PDLIM7, NCS1, PPP1R12B, HSF4, PLIN4, RAMP1, VWA1, GNAO1, GPR156, TBX4, SACK1D, NADK2

Gene set: Bladder-smooth muscle cell
smooth muscle cell from bladder associated with CL_0000192 (Tabula Sapiens)
